Organism: Homo sapiens
Source: Harmonizome dataset PFOCR Pathway Figure Associations 2024
Set type: pathway
Association: protein-pathway associations extracted from figures in published literature
Measurement: association by literature curation

Genes (13):
- JAK1 (Janus kinase 1)
- VAV1 (vav guanine nucleotide exchange factor 1)
- IFNAR2 (interferon alpha and beta receptor subunit 2)
- IRS1 (insulin receptor substrate 1)
- STAT1 (signal transducer and activator of transcription 1)
- RAC1 (Rac family small GTPase 1)
- CRKL (CRK like proto-oncogene, adaptor protein)
- STAT2 (signal transducer and activator of transcription 2)
- IRS2 (insulin receptor substrate 2)
- MTOR (mechanistic target of rapamycin kinase)
- IFNAR1 (interferon alpha and beta receptor subunit 1)
- TYK2 (tyrosine kinase 2)
- IRF9 (interferon regulatory factor 9)

Gene list: PMC2907165__F1
Type I IFN Signaling (Pathway Figure Optical Character Recognition, )
Study: PMC2907165
Link: https://pfocr.wikipathways.org/figures/PMC2907165__F1.html
